Organism: Homo sapiens
Source: Enrichr library Rummagene transcription factors
Set type: gene sets mined from supplementary tables of open-access papers
Resource: https://rummagene.com/

Genes (40):
ADGRA2, GIT2, GLT6D1, GMPS, GNA11, GNAI1, GNAQ, GNAS, GOLGA4, GOLGA5, GOPC, GOT1, GOT2, GPC3, GPHN, GPS2, GRM8, GSK3B, GSTM1, GSTM5, GSTT1, GTF2H1, GUCY1A2, H3-3A, H3-5,
H3C13, H3C14, H3C15, HAS2, HCAR1, HDAC1, HERPUD1, HEY1, HHEX, HIC1, HIF1A, HIP1, HMGA1, HMGA2, HMGB3

Set: PMC7068927-12885 2020 6709 MOESM1 ESM.docx-1-GFI1 GFI1
Study: PMC7068927
